Organism: Homo sapiens
Source: Gene Ontology annotations
Aspect: biological process
Evidence codes: IEA electronic annotation; ISS sequence or structural similarity

Genes annotated directly (1):
- SPTBN4 (spectrin beta, non-erythrocytic 4): involved in, ISS; IEA

GO term: endothelial stalk cell fate specification
The process involved in the specification of identity of an endothelial stalk cell. Once specification has taken place, a cell will be committed to differentiate down a specific pathway if left in its normal environment. An endothelial stalk cell is a specialized endothelial cell which follows behind the tip cell of an angiogenic sprout.
Identifier: GO:0097103
Synonyms: angiogenic stalk cell fate specification
Parent terms: is a blood vessel endothelial cell fate specification; part of sprouting angiogenesis
